Relations of Homo sapiens TAF1D in curated interaction databases, through Pathway Commons

TAF1D interacts with ADARB1 (BioGRID) [PMID 33961781]; ANOS1 (BioGRID) [PMID 33961781]; APOBEC3C (BioGRID) [PMID 33961781]; CCDC137 (BioGRID) [PMID 33961781]; CENPB (IntAct/BioGRID) [PMID 19615732]; CEP70 (IntAct/BioGRID) [PMID 21900206, 25416956]; CSNK2A1 (IntAct/BioGRID) [PMID 19615732, 32707033]; CSNK2A2 (IntAct/BioGRID) [PMID 19615732]; CSNK2B (IntAct/BioGRID) [PMID 19615732, 35271311]; DDAH2 (IntAct/BioGRID) [PMID 21900206]; DPEP2 (BioGRID) [PMID 33961781]; EAF1 (IntAct/BioGRID) [PMID 26186194, 28514442, 33961781]; EPB41L3 (BioGRID) [PMID 33961781]; EZH2 (IntAct/BioGRID) [PMID 21900206]; FAF1 (IntAct/BioGRID) [PMID 21900206]; FAM20C (IntAct/BioGRID) [PMID 21900206]; FEZ1 (IntAct/BioGRID) [PMID 21900206]; FGF13 (BioGRID) [PMID 33961781]; FGFBP1 (BioGRID) [PMID 33961781]; H1-2 (BioGRID) [PMID 33961781]; HAP1 (IntAct/BioGRID/HPRD) [PMID 16169070, 21900206]; HNRNPH1 (BioGRID) [PMID 26760575]; HSP90AB1 (IntAct/BioGRID) [PMID 21900206]; ILF3 (BioGRID) [PMID 33961781]; IMMT (IntAct/BioGRID) [PMID 21900206].
TAF1D interacts with ING5 (IntAct/BioGRID) [PMID 21900206]; IPO5 (IntAct/BioGRID) [PMID 19615732]; ITFG1 (IntAct/BioGRID) [PMID 21900206]; LLPH (BioGRID) [PMID 33961781]; LRIF1 (IntAct/BioGRID) [PMID 21900206]; MAGEB2 (BioGRID) [PMID 33961781]; MAPK8 (IntAct/BioGRID) [PMID 26496610]; MCM3AP (IntAct/BioGRID) [PMID 21900206]; MCPH1 (BioGRID) [PMID 29150431]; MECP2 (IntAct/BioGRID) [PMID 28514442, 33961781]; MYBBP1A (BioGRID) [PMID 21386990]; NAF1 (IntAct/BioGRID) [PMID 26496610]; NGEF (IntAct/BioGRID) [PMID 21900206]; NHLH2 (IntAct/BioGRID) [PMID 32296183]; NOP2 (BioGRID) [PMID 33961781]; NPM1 (IntAct/BioGRID) [PMID 26186194, 28514442, 33961781]; NPM3 (BioGRID) [PMID 33961781]; POLB (IntAct/BioGRID/HPRD) [PMID 15520167]; POLR1A (IntAct/BioGRID) [PMID 19615732]; POLR1B (IntAct/BioGRID) [PMID 19615732]; POLR1C (IntAct/BioGRID) [PMID 19615732]; POLR1E (IntAct/BioGRID) [PMID 19615732]; POLR1F (IntAct/BioGRID) [PMID 19615732]; PPAN (IntAct/BioGRID) [PMID 19615732]; PSME3 (IntAct/BioGRID) [PMID 19615732].
TAF1D interacts with PTN (IntAct/BioGRID/HPRD) [PMID 16169070, 21900206]; PURG (BioGRID) [PMID 33961781]; RAF1 (BioGRID) [PMID 36244648]; RARA (BioGRID) [PMID 26186194, 28514442, 33961781]; RBM34 (IntAct/BioGRID) [PMID 28514442, 33961781]; RIGI (BioGRID) [PMID 32513696]; RNPS1 (BioGRID) [PMID 33961781]; RPL11 (BioGRID) [PMID 33961781]; RPL13 (BioGRID) [PMID 33961781]; RPL13A (BioGRID) [PMID 33961781]; RPL14 (IntAct/BioGRID) [PMID 26186194, 28514442, 33961781]; RPL17 (BioGRID) [PMID 33961781]; RPL18A (IntAct/BioGRID) [PMID 28514442, 33961781]; RPL23A (BioGRID) [PMID 33961781]; RPL23AP32 (BioGRID) [PMID 33961781]; RPL26L1 (BioGRID) [PMID 33961781]; RPL28 (BioGRID) [PMID 33961781]; RPL3 (BioGRID) [PMID 33961781]; RPL36 (BioGRID) [PMID 33961781]; RPL36AL (IntAct/BioGRID) [PMID 21900206]; RPL4 (BioGRID) [PMID 33961781]; RPL6P1 (BioGRID) [PMID 19615732]; RPL7A (BioGRID) [PMID 33961781]; RPL8 (BioGRID) [PMID 33961781]; RPLP0 (BioGRID) [PMID 33961781].
TAF1D interacts with RPS14 (IntAct/BioGRID) [PMID 28514442, 33961781]; RRN3 (IntAct/BioGRID) [PMID 19615732]; RRP15 (IntAct/BioGRID) [PMID 19615732]; RRP8 (IntAct/BioGRID) [PMID 28514442, 33961781]; SMARCB1 (IntAct/BioGRID) [PMID 21900206]; SRPK2 (BioGRID) [PMID 33961781]; STAU1 (BioGRID) [PMID 36232890]; TAF1A (IntAct/BioGRID/HPRD) [PMID 17318177, 19615732, 26186194, 28514442, 33961781]; TAF1B (IntAct/BioGRID/HPRD) [PMID 17318177, 19615732, 26186194, 28514442, 33961781]; TAF1C (IntAct/BioGRID/HPRD) [PMID 17318177, 19615732, 26186194, 28514442, 33961781]; TBP (IntAct/BioGRID/HPRD) [PMID 17318177, 19615732, 26496610, 33961781]; TMSB4X (IntAct/BioGRID) [PMID 21900206]; TRIM44 (IntAct/BioGRID) [PMID 28514442, 33961781]; UBE2D1 (IntAct/BioGRID) [PMID 21900206]; UBTF (BioGRID/HPRD) [PMID 17318177]; ZNF2 (IntAct/BioGRID) [PMID 28514442, 33961781]; ZNF467 (BioGRID) [PMID 33961781]; ZNF48 (BioGRID) [PMID 33961781].
TAF1D is in a complex with TAF1A (IntAct) [PMID 14681455, 15970593, 17318177, 30693017, 31939151]; TAF1B (IntAct) [PMID 14681455, 15970593, 17318177, 30693017, 31939151]; TAF1C (IntAct) [PMID 14681455, 15970593, 17318177, 30693017, 31939151]; TBP (IntAct) [PMID 14681455, 15970593, 17318177, 30693017, 31939151].